# WAY-327148

Organism: Homo sapiens
Source: Probes & Drugs

Targets (12):
- ALDH1A1 (aldehyde dehydrogenase 1 family member A1): biochemical pActivity 4.4
- KDM4E (lysine demethylase 4E): biochemical pActivity 4.45
- CYP2C9 (cytochrome P450 family 2 subfamily C member 9): biochemical pActivity 5.0
- ALOX15 (arachidonate 15-lipoxygenase): biochemical pActivity 5.0
- CYP1A2 (cytochrome P450 family 1 subfamily A member 2): biochemical pActivity 6.2
- HSD17B10 (hydroxysteroid 17-beta dehydrogenase 10): biochemical pActivity 4.5
- TDP1 (tyrosyl-DNA phosphodiesterase 1): biochemical pActivity 4.4
- ATM (ATM serine/threonine kinase): biochemical pActivity 4.45
- HPGD (15-hydroxyprostaglandin dehydrogenase): biochemical pActivity 4.55
- CYP2C19 (cytochrome P450 family 2 subfamily C member 19): biochemical pActivity 5.5
- USP2 (ubiquitin specific peptidase 2): biochemical pActivity 5.0
- CYP3A4 (cytochrome P450 family 3 subfamily A member 4): biochemical pActivity 4.6
